Organism: Homo sapiens
Source: DSigDB
Evidence: approved drug, PubChem bioassay activity

Targets (5):
- ABCB1 (ATP binding cassette subfamily B member 1)
- BAZ2B (bromodomain adjacent to zinc finger domain 2B): Potency 89.1251 uM
- CYP3A4 (cytochrome P450 family 3 subfamily A member 4): Potency 12.5893 uM; Potency 25.1189 uM
- PAFAH2 (platelet activating factor acetylhydrolase 2)
- SLC12A3 (solute carrier family 12 member 3)

Compound: benzthiazide
